Organism: Mus musculus
Source: Gene Ontology annotations
Aspect: biological process
Evidence codes: IEA electronic annotation; IMP mutant phenotype; ISO sequence orthology

Genes annotated directly (3):
- Pink1 (PTEN induced putative kinase 1): acts upstream of or within, IMP PMID:24652937
- Iscu (iron-sulfur cluster assembly enzyme): involved in, IEA; ISO
- Park7 (Parkinson disease (autosomal recessive, early onset) 7): involved in, IMP PMID:19822128; IEA; ISO

GO term: positive regulation of mitochondrial electron transport, NADH to ubiquinone
Any process that activates or increases the frequency, rate or extent of mitochondrial electron transport, NADH to ubiquinone.
Identifier: GO:1902958
Synonyms: positive regulation of oxidative phosphorylation, NADH to ubiquinone; up regulation of mitochondrial electron transport, NADH to ubiquinone; up regulation of oxidative phosphorylation, NADH to ubiquinone; up-regulation of mitochondrial electron transport, NADH to ubiquinone; up-regulation of oxidative phosphorylation, NADH to ubiquinone; upregulation of mitochondrial electron transport, NADH to ubiquinone
Parent terms: is a positive regulation of cellular respiration; is a regulation of mitochondrial electron transport, NADH to ubiquinone
Regulates: positively regulates mitochondrial electron transport, NADH to ubiquinone
